# Cervical_Lau07_60genes

Organism: Homo sapiens
Source: GeneSigDB
Tissue: Cervical
Study organism: Human
Platform: affy_U133Plus2
Source paper: PMID 17369842, Table11

Table 1. Affymetrix GeneChip analysis of expression changes in UV-induced apoptosis related genes in cells treated with p16 siRNA compared to control siRNA Abbreviations: CDK  cyclin-dependent kinase; TNF  tumour necrosis factor + denotes 1.5 to twofold significant (p<0.05) increase   ++or __  denotes two- to threefold significant (P<0.05) increase or decrease in signal intensity in p16 siRNA compared to control siRNA as computed by Affymetrix Microarray Analysis Suite (v5) change call statistical analysis algorithms.

Genes (60):
- ACIN1 (apoptotic chromatin condensation inducer 1)
- AKT1 (AKT serine/threonine kinase 1)
- APAF1 (apoptotic peptidase activating factor 1)
- BAG1 (BAG cochaperone 1)
- BAG5 (BAG cochaperone 5)
- BCL10 (BCL10 immune signaling adaptor)
- BCL2L1 (BCL2 like 1)
- BCL2L11 (BCL2 like 11)
- BCLAF1 (BCL2 associated transcription factor 1)
- BID (BH3 interacting domain death agonist)
- BNIP2 (BCL2 interacting protein 2)
- BNIP3 (BCL2 interacting protein 3)
- BRCA1 (BRCA1 DNA repair associated)
- CARD10 (caspase recruitment domain family member 10)
- CASP1 (caspase 1)
- CASP2 (caspase 2)
- CASP8 (caspase 8)
- CDKN1A (cyclin dependent kinase inhibitor 1A)
- CDKN1B (cyclin dependent kinase inhibitor 1B)
- CFLAR (CASP8 and FADD like apoptosis regulator)
- CIZ1 (CDKN1A interacting zinc finger protein 1)
- CLU (clusterin)
- CYCS (cytochrome c, somatic)
- DAP (death associated protein)
- E2F1 (E2F transcription factor 1)
- FADD (Fas associated via death domain)
- FAIM (Fas apoptotic inhibitory molecule)
- FAS (Fas cell surface death receptor)
- GADD45A (growth arrest and DNA damage inducible alpha)
- GMNN (geminin DNA replication inhibitor)
- MCL1 (MCL1 apoptosis regulator, BCL2 family member)
- MYBL2 (MYB proto-oncogene like 2)
- MYC (MYC proto-oncogene, bHLH transcription factor)
- MYCBP (MYC binding protein)
- NDUFA13 (NADH:ubiquinone oxidoreductase subunit A13)
- NFKBIA (NFKB inhibitor alpha)
- PAK2 (p21 (RAC1) activated kinase 2)
- PAK4 (p21 (RAC1) activated kinase 4)
- PAWR (pro-apoptotic WT1 regulator)
- PCNA (proliferating cell nuclear antigen)
- PDCD11 (programmed cell death 11)
- PDCD4 (programmed cell death 4)
- PDCD6 (programmed cell death 6)
- PDCD6IP (programmed cell death 6 interacting protein)
- PTRH2 (peptidyl-tRNA hydrolase 2)
- RAD21 (RAD21 cohesin complex component)
- RHOB (ras homolog family member B)
- RP11-512M8.5
- SIAH1 (siah E3 ubiquitin protein ligase 1)
- TIMP3 (TIMP metallopeptidase inhibitor 3)
- TNFAIP3 (TNF alpha induced protein 3)
- TNFRSF10B (TNF receptor superfamily member 10b)
- TNFRSF10D (TNF receptor superfamily member 10d)
- TNFRSF12A (TNF receptor superfamily member 12A)
- TNFSF9 (TNF superfamily member 9)
- TP53 (tumor protein p53)
- TP53BP2 (tumor protein p53 binding protein 2)
- TRAF3 (TNF receptor associated factor 3)
- TRAF4 (TNF receptor associated factor 4)
- TRAF5 (TNF receptor associated factor 5)
